Organism: Macaca mulatta
Source: Gene Ontology annotations
Aspect: biological process
Evidence codes: IEA electronic annotation

Genes annotated directly (1):
- SSBP3 (single stranded DNA binding protein 3): involved in, IEA

GO term: prechordal plate formation
The formation of the prechordal plate. The prechordal plate is a thickening of the endoderm at the cranial end of the primitive streak formed by the involution of Spemann's organizer cells. The prechordal plate and the notochord induce the formation of the neural plate from the overlying ectodermal cells.
Identifier: GO:0021501
Parent terms: is a anatomical structure formation involved in morphogenesis; part of nervous system development
